PMC4243378-13059 2014 494 MOESM1 ESM.xlsx-S1 17 CIITA Upstream reg-CE Marks CIITA Overlapping RFX5 RFX5
Homo sapiens, Enrichr library Rummagene transcription factors

Study: PMC4243378
Set type: gene sets mined from supplementary tables of open-access papers
Resource: https://rummagene.com/

Genes (85):
ATF2, CARM1, CEBPA, CIITA, CNOT7, CREB1, CREBBP, CTCF, DRAP1, ELK3, ESR1, FOSB, FOXO1, FOXO3, GABPB1, GTF2B, HBP1, HDAC5, HDAC6, HDAC9, HMGN1, HSF1, IRF1, IRF2, IRF4,
IRF7, IRF9, JUN, JUND, KLF9, MED14, MEF2A, NANOG, NANOGP1, NANOGP8, NCOA6, NCOR2, NFE2L2, NFIL3, NFKB1, NFYA, NFYC, NLRC5, NR3C1, NR3C2, NR4A1, NUPR1, PGR, PHB2, PIAS3,
PML, PPARGC1A, RBPJ, REL, RELA, RELB, RFX5, RFXANK, RFXAP, RUNX1T1, SATB1, SIN3A, SMARCA4, SP1, SPI1, SRF, STAT1, STAT2, STAT3, TAF4B, TBP, TBPL1, TCF4, TFEB, TP53,
TRIM29, USF1, USF2, VAV1, VHL, YES1, YY1, ZFP36, ZNF148, ZNF366
